Palmar pits
Homo sapiens, Human Phenotype Ontology gene annotations

Identifier: HP:0010610
Parent terms: is a Abnormal skin morphology of the palm; is a Skin pit

Genes with this phenotype in their diseases (9):
- POGLUT1 (protein O-glucosyltransferase 1): Dowling-Degos disease (ORPHA:79145, very rare)
- ATP2A2 (ATPase sarcoplasmic/endoplasmic reticulum Ca2+ transporting 2): Darier disease (ORPHA:218, frequent); Darier disease (OMIM:124200)
- PTCH1 (patched 1): Monosomy 9q22.3 syndrome (ORPHA:77301, very frequent); Gorlin syndrome (ORPHA:377, very frequent); basal cell nevus syndrome 1 (OMIM:109400)
- PTCH2 (patched 2): Gorlin syndrome (ORPHA:377, very frequent)
- CIB1 (calcium and integrin binding 1): epidermodysplasia verruciformis, susceptibility to, 3 (OMIM:618267, very rare)
- PSENEN (presenilin enhancer, gamma-secretase subunit): Dowling-Degos disease (ORPHA:79145, very rare)
- POFUT1 (protein O-fucosyltransferase 1): Dowling-Degos disease (ORPHA:79145, very rare)
- SUFU (SUFU negative regulator of hedgehog signaling): Gorlin syndrome (ORPHA:377, very frequent); basal cell nevus syndrome 2 (OMIM:620343, 3/4)
- KRT5 (keratin 5): Dowling-Degos disease (ORPHA:79145, very rare)
